cortical cytoskeleton organization
Aspergillus nidulans FGSC A4, Gene Ontology annotations

A process that is carried out at the cellular level which results in the assembly, arrangement of constituent parts, or disassembly of cytoskeletal structures in the cell cortex, i.e. just beneath the plasma membrane.

Identifier: GO:0030865
Synonyms: cortical cytoskeleton organisation
Parent terms: is a cytoskeleton organization
Child terms with annotated genes: cortical actin cytoskeleton organization (27); cortical microtubule organization (1)
Aspect: biological process
Evidence codes: IBA biological aspect of ancestor

Genes annotated directly (1):
- racA (Rho family GTPase racA): involved in, IBA

Further genes annotated to more specific terms (28):
- ANIA_04963 (formin-binding protein HOF1)
- sepH
- ANIA_03696 (epsin)
- ANIA_03732 (DUF2013 domain-containing protein)
- ANIA_07707 (alpha-actinin, sarcomeric (f-actin cross linking protein))
- pfy1 (profilin)
- ANIA_00113 (protein bud3)
- acnA
- ANIA_06732 (putative cytokinesis EF-hand protein Cdc4)
- ANIA_08831 (amphiphysin-like protein RVS161)
- kipA (protein kipA)
- ANIA_00140 (actin-related protein 3)
- ANIA_09463 (putative Ras GTPase activating protein)
- ANIA_00673 (actin-related protein 2)
- sepA
- ANIA_10515 (putative serine/threonine protein kinase)
- ANIA_01462 (cytoskeletal protein-binding protein SLA1)
- ANIA_08698 (actin-related protein 2/3 complex subunit 4 family protein)
- ANIA_05778 (WD40 repeat domain-containing protein)
- ANIA_08065 (actin-related protein 2/3 complex subunit 3)
- ANIA_00306 (actin-related protein 2/3 complex subunit 2)
- ANIA_04706 (type II myosin)
- ANIA_11104 (WASP family protein)
- ANIA_02756 (protein slaB)
- chsA (chitin synthase class I)
- ANIA_04615 (protein surG)
- rhoC
- ANIA_05686 (tropomyosin tpmA)
